positive regulation of reciprocal meiotic recombination
Saccharomyces cerevisiae S288C, Gene Ontology annotations

Any process that increases the frequency, rate or extent of recombination during meiosis. Reciprocal meiotic recombination is the cell cycle process in which double strand breaks are formed and repaired through a double Holliday junction intermediate.

Identifier: GO:0010845
Parent terms: is a regulation of reciprocal meiotic recombination; is a positive regulation of meiotic nuclear division; is a positive regulation of DNA recombination
Regulates: positively regulates reciprocal meiotic recombination
Child terms with annotated genes: activation of reciprocal meiotic recombination (1)
Aspect: biological process
Evidence codes: IMP mutant phenotype

Genes annotated directly (2):
- SWI6 (transcriptional regulator SWI6): involved in, IMP PMID:9628912
- UFD2 (ubiquitin-ubiquitin ligase UFD2): involved in, IMP PMID:41650243

Further genes annotated to more specific terms (1):
HOP1
